Relations of Homo sapiens YTHDC1 in curated interaction databases, through Pathway Commons

YTHDC1 interacts with ABL1 (BioGRID/HPRD) [PMID 15175272, 34048709]; ACE2 (BioGRID) [PMID 36057605]; ACP2 (BioGRID) [PMID 34048709]; ADAMTS10 (IntAct/BioGRID) [PMID 30021884]; ADAMTS4 (BioGRID) [PMID 21988832]; ADARB1 (BioGRID) [PMID 34048709]; ADGRL3 (BioGRID) [PMID 34048709]; ADNP2 (BioGRID) [PMID 34048709]; AHNAK (IntAct/BioGRID) [PMID 30021884, 34048709]; AJUBA (BioGRID) [PMID 34048709]; AKAP13 (BioGRID) [PMID 34048709]; ANKRD11 (BioGRID) [PMID 34048709]; ANKRD28 (IntAct/BioGRID) [PMID 32296183]; ANKRD50 (BioGRID) [PMID 34048709]; ANLN (BioGRID) [PMID 31586073]; APEX1 (BioGRID) [PMID 34079125]; APOBEC3D (IntAct/BioGRID) [PMID 28514442, 33961781]; APOLD1 (BioGRID) [PMID 34048709]; APOOL (BioGRID) [PMID 34048709]; ARGLU1 (IntAct) [PMID 30698747]; ARMC7 (BioGRID) [PMID 34048709]; ATG16L1 (BioGRID) [PMID 30196744]; ATG2B (BioGRID) [PMID 34048709]; BAHCC1 (BioGRID) [PMID 34048709]; BDH1 (BioGRID) [PMID 34048709].
YTHDC1 interacts with BEND3 (BioGRID) [PMID 34048709]; BMI1 (BioGRID) [PMID 24457600]; BOD1L1 (BioGRID) [PMID 34048709]; BOLA1 (BioGRID) [PMID 34048709]; BPNT1 (BioGRID) [PMID 34048709]; BRD4 (BioGRID) [PMID 31239290, 32416067]; BRI3BP (BioGRID) [PMID 34048709]; BTBD7 (BioGRID) [PMID 34048709]; C1orf74 (BioGRID) [PMID 34048709]; C22orf46P (BioGRID) [PMID 34048709]; C6orf120 (BioGRID) [PMID 34048709]; C6orf89 (BioGRID) [PMID 34048709]; CAMSAP2 (BioGRID) [PMID 34048709]; CASP10 (BioGRID) [PMID 34048709]; CCDC144BP (BioGRID) [PMID 34048709]; CCDC71 (BioGRID) [PMID 34048709]; CDC42SE1 (BioGRID) [PMID 34048709]; CDX1 (IntAct/BioGRID) [PMID 28514442, 33961781]; CENPB (BioGRID) [PMID 34048709]; CEP89 (BioGRID) [PMID 34048709]; CFH (BioGRID) [PMID 21988832]; CFLAR (BioGRID) [PMID 34048709]; CLK1 (BioGRID) [PMID 26167880]; CLK2 (IntAct/BioGRID) [PMID 25416956, 28514442, 32296183, 33961781]; CLK3 (IntAct/BioGRID) [PMID 28514442, 33961781].
YTHDC1 interacts with CLSTN1 (BioGRID) [PMID 34048709]; CNST (BioGRID) [PMID 34048709]; COIL (BioGRID) [PMID 34079125]; COMMD4 (BioGRID) [PMID 34048709]; CORO1A (BioGRID) [PMID 21988832]; CPSF6 (BioGRID) [PMID 35271311]; CRAMP1 (BioGRID) [PMID 34048709]; CRISPLD1 (BioGRID) [PMID 34048709]; CSNK1G2 (BioGRID) [PMID 34048709]; CSNK2B (BioGRID) [PMID 35271311]; CSPG4 (BioGRID) [PMID 34048709]; CTBP1-DT (BioGRID) [PMID 34048709]; CYB561D1 (BioGRID) [PMID 34048709]; CYCS (BioGRID) [PMID 34048709]; DCAF4 (BioGRID) [PMID 37689310]; DDA1 (BioGRID) [PMID 34048709]; DDHD1 (BioGRID) [PMID 34048709]; DDX21 (BioGRID) [PMID 35271311]; DDX23 (BioGRID) [PMID 34079125]; DDX39B (BioGRID) [PMID 35271311]; DFFA (BioGRID) [PMID 34048709]; DHX34 (BioGRID) [PMID 34048709]; DHX40 (BioGRID) [PMID 34079125]; DLST (IntAct/BioGRID) [PMID 29128334]; DOK3 (BioGRID) [PMID 34048709].
YTHDC1 interacts with DOT1L (BioGRID) [PMID 35850772]; DPH2 (BioGRID) [PMID 34048709]; DTD2 (BioGRID) [PMID 34048709]; DUSP5P1 (BioGRID) [PMID 34048709]; DVL3 (IntAct/BioGRID) [PMID 25416956, 32296183]; E2F4 (BioGRID) [PMID 35253629]; EDC4 (BioGRID) [PMID 21988832]; EEF1D (BioGRID) [PMID 34048709]; EIF4A3 (IntAct/BioGRID) [PMID 23084401]; ELAVL2 (IntAct/BioGRID) [PMID 28514442, 33961781]; EMD (BioGRID/HPRD) [PMID 12755701]; EMILIN2 (BioGRID) [PMID 34048709]; ESR1 (IntAct/BioGRID) [PMID 31527615]; ESR2 (BioGRID) [PMID 29509190]; EXOC3 (BioGRID) [PMID 34048709]; EXOG (BioGRID) [PMID 34048709]; EZH2 (BioGRID) [PMID 27634302]; FAF2 (BioGRID) [PMID 34048709]; FAM120A (BioGRID) [PMID 33961781]; FBXO32 (IntAct/BioGRID) [PMID 30021884]; FBXW11 (IntAct/BioGRID) [PMID 28514442, 33961781]; FBXW8 (BioGRID) [PMID 31343991]; FOSB (BioGRID) [PMID 34048709]; FOSL2 (BioGRID) [PMID 34048709]; FOXK2 (IntAct/BioGRID) [PMID 25609649].
YTHDC1 interacts with FOXM1 (BioGRID) [PMID 34048709]; FOXP1 (BioGRID) [PMID 34048709]; FTL (BioGRID) [PMID 33961781]; FYB1 (BioGRID) [PMID 34048709]; FYN (HPRD) [PMID 15175272]; GINS1 (BioGRID) [PMID 34048709]; GLUD1P3 (BioGRID) [PMID 34048709]; GNPDA1 (HPRD) [PMID 11118435]; GOLGA2 (BioGRID) [PMID 21988832]; GOLGA8A (BioGRID) [PMID 34048709]; GOLGA8B (BioGRID) [PMID 34048709]; GSPT2 (IntAct/BioGRID) [PMID 28514442, 33961781]; GUSBP1 (BioGRID) [PMID 34048709]; GUSBP4 (BioGRID) [PMID 34048709]; H1-6 (IntAct/BioGRID) [PMID 28514442, 33961781]; H3C4 (BioGRID) [PMID 34048709]; H4C1 (BioGRID) [PMID 30804502]; H4C11 (BioGRID) [PMID 30804502]; H4C12 (BioGRID) [PMID 30804502]; H4C13 (BioGRID) [PMID 30804502]; H4C14 (BioGRID) [PMID 30804502]; H4C15 (BioGRID) [PMID 30804502]; H4C16 (BioGRID) [PMID 30804502]; H4C2 (BioGRID) [PMID 30804502]; H4C3 (BioGRID) [PMID 30804502].
YTHDC1 interacts with H4C4 (BioGRID) [PMID 30804502]; H4C5 (BioGRID) [PMID 30804502]; H4C6 (BioGRID) [PMID 30804502]; H4C8 (BioGRID) [PMID 30804502]; H4C9 (BioGRID) [PMID 30804502]; HEMK1 (BioGRID) [PMID 34048709]; HIP1R (BioGRID) [PMID 34048709]; HIPK1 (BioGRID) [PMID 34048709]; HNRNPA1 (BioGRID) [PMID 26186194]; HNRNPC (BioGRID) [PMID 33961781]; HNRNPCL1 (BioGRID) [PMID 33961781]; HNRNPCL2 (BioGRID) [PMID 33961781]; HNRNPK (IntAct/BioGRID) [PMID 25416956, 29892012, 32296183]; HNRNPU (BioGRID) [PMID 33961781]; HNRNPUL2 (BioGRID) [PMID 33961781]; IFI16 (BioGRID) [PMID 25693804]; ILF2 (BioGRID) [PMID 26186194, 33961781]; INKA2 (BioGRID) [PMID 34048709]; INO80D (BioGRID) [PMID 34048709]; INTS5 (BioGRID) [PMID 34048709]; IPO9 (BioGRID) [PMID 34048709]; ISG15 (BioGRID) [PMID 16009940]; IWS1 (BioGRID) [PMID 35831314]; KHDRBS1 (IntAct/BioGRID/HPRD) [PMID 10564280, 31413325]; KHDRBS2 (IntAct/BioGRID/HPRD) [PMID 15345239, 25416956, 32296183, 34133714].
YTHDC1 interacts with KHDRBS3 (IntAct/BioGRID) [PMID 25416956, 32296183]; KIF14 (BioGRID) [PMID 31586073]; KLF7 (BioGRID) [PMID 34048709]; KLHL28 (BioGRID) [PMID 34048709]; KMT2C (BioGRID) [PMID 34048709]; KPNB1 (IntAct/BioGRID) [PMID 26496610]; KRT18 (BioGRID) [PMID 21988832]; KRTAP10-6 (IntAct/BioGRID) [PMID 32296183]; LAMC3 (BioGRID) [PMID 21988832]; LAMTOR5 (BioGRID) [PMID 21988832]; LARP4B (BioGRID) [PMID 33961781]; LARP7 (BioGRID) [PMID 33961781]; LIN28A (BioGRID) [PMID 33961781]; LINC00339 (BioGRID) [PMID 34048709]; LINC00847 (BioGRID) [PMID 34048709]; LINC02910 (BioGRID) [PMID 33961781]; LMTK2 (IntAct/BioGRID) [PMID 35384245]; LPO (BioGRID) [PMID 34048709]; LYRM7 (BioGRID) [PMID 34048709]; LZTS2 (BioGRID) [PMID 21988832]; MACIR (BioGRID) [PMID 34048709]; MAGOH (IntAct/BioGRID) [PMID 23084401]; MAN1B1 (BioGRID) [PMID 34048709]; MARS2 (BioGRID) [PMID 34048709]; MDM2 (BioGRID) [PMID 34048709].
YTHDC1 interacts with MECOM (BioGRID) [PMID 34048709]; MEN1 (BioGRID) [PMID 35850772]; MFSD8 (BioGRID) [PMID 34048709]; MINDY1 (BioGRID) [PMID 34048709]; MIR223 (BioGRID) [PMID 34048709]; MOCS2 (BioGRID) [PMID 34048709]; MON1B (BioGRID) [PMID 34048709]; MPRIP (BioGRID) [PMID 21988832, 34048709]; MROCKI (BioGRID) [PMID 34048709]; MSH6 (BioGRID) [PMID 34048709]; MSI1 (BioGRID) [PMID 33961781]; MTERF1 (BioGRID) [PMID 34048709]; MYC (BioGRID) [PMID 36424410]; MYCN (BioGRID) [PMID 35013218]; NAB1 (BioGRID) [PMID 34048709]; NEU3 (BioGRID) [PMID 34048709]; NIFK (BioGRID) [PMID 34079125]; NKAPD1 (IntAct/BioGRID) [PMID 28514442, 33961781]; NNT-AS1 (BioGRID) [PMID 34048709]; NOM1 (BioGRID) [PMID 34048709]; NR2C2 (BioGRID) [PMID 30463901]; NSD1 (IntAct/BioGRID) [PMID 30021884]; NUAK1 (BioGRID) [PMID 34048709]; NUDCD2 (BioGRID) [PMID 34048709]; NUP42 (BioGRID) [PMID 33961781].
YTHDC1 interacts with NUP43 (BioGRID) [PMID 34048709, 37689310]; NXF2 (IntAct/BioGRID) [PMID 28514442, 33961781]; NXF2B (IntAct/BioGRID) [PMID 28514442, 33961781]; OBSL1 (BioGRID) [PMID 31343991]; ODF2 (IntAct) [PMID 35709258]; OSCAR (BioGRID) [PMID 34048709]; OTUD5 (BioGRID) [PMID 34048709]; PABPC5 (BioGRID) [PMID 33961781]; PAIP2B (BioGRID) [PMID 33961781]; PARP1 (BioGRID) [PMID 34079125]; PARP15 (BioGRID) [PMID 34048709]; PAX5 (BioGRID) [PMID 34048709]; PCLAF (BioGRID) [PMID 21628590]; PCNX1 (BioGRID) [PMID 34048709]; PCNX3 (BioGRID) [PMID 34048709]; PEX26 (BioGRID) [PMID 34048709]; PFDN5 (BioGRID) [PMID 34048709]; PGGHG (BioGRID) [PMID 34048709]; PHF19 (IntAct/BioGRID) [PMID 32296183]; PHKA2 (BioGRID) [PMID 34048709]; PHYKPL (BioGRID) [PMID 34048709]; PICK1 (IntAct/BioGRID) [PMID 32296183]; PIM1 (BioGRID) [PMID 34048709]; PIPSL (BioGRID) [PMID 33961781]; PLAU (BioGRID) [PMID 34048709].
YTHDC1 interacts with PLCB3 (BioGRID) [PMID 34048709]; PLEKHA4 (BioGRID) [PMID 31091453]; PLG (BioGRID) [PMID 21988832]; PNN (BioGRID) [PMID 33961781]; POFUT1 (BioGRID) [PMID 34048709]; POGZ (BioGRID) [PMID 34048709]; POLM (BioGRID) [PMID 34048709]; PPARGC1B (BioGRID) [PMID 34048709]; PPIE (BioGRID) [PMID 27684187]; PPIL2 (BioGRID) [PMID 34048709]; PPP1R10 (BioGRID) [PMID 34048709]; PRC1 (BioGRID) [PMID 31586073]; PRICKLE1 (BioGRID) [PMID 34048709]; PRKN (BioGRID) [PMID 35256949, 35509820]; PROSER2 (BioGRID) [PMID 21988832]; PRP4K (BioGRID) [PMID 35271311]; PRR3 (BioGRID) [PMID 33961781]; PSMA3-AS1 (BioGRID) [PMID 34048709]; PTBP3 (BioGRID) [PMID 33961781]; PURA (BioGRID) [PMID 34048709]; PURG (BioGRID) [PMID 33961781]; PWWP2B (BioGRID) [PMID 34048709]; PYHIN1 (BioGRID) [PMID 28077445]; RALY (BioGRID) [PMID 33961781]; RALYL (IntAct/BioGRID) [PMID 26186194, 28514442, 33961781].
YTHDC1 interacts with RAPGEFL1 (BioGRID) [PMID 34048709]; RB1CC1 (BioGRID) [PMID 34226595]; RBBP6 (BioGRID) [PMID 32460013]; RBM47 (BioGRID) [PMID 33961781]; RBMS2 (BioGRID) [PMID 33961781]; RBMX (IntAct/BioGRID) [PMID 26186194, 28514442, 33961781]; RBMY1A1 (IntAct/BioGRID) [PMID 32296183]; RBMY1F (IntAct/BioGRID) [PMID 25416956, 32296183]; RBMY1J (IntAct/BioGRID) [PMID 25416956, 32296183]; RBSN (BioGRID) [PMID 34048709]; RC3H1 (BioGRID) [PMID 30209976]; RC3H2 (BioGRID) [PMID 30209976]; RCOR1 (BioGRID) [PMID 34048709]; RFX2 (BioGRID) [PMID 34048709]; RHOA (BioGRID) [PMID 31871319]; RINL (BioGRID) [PMID 34048709]; RNF103 (BioGRID) [PMID 34048709]; RNF122 (BioGRID) [PMID 34048709]; RNF31 (BioGRID) [PMID 27545878]; RNF4 (BioGRID) [PMID 29180619]; RNF40 (BioGRID) [PMID 35271311]; RNPS1 (IntAct/BioGRID) [PMID 32296183]; RPL19 (BioGRID) [PMID 33961781]; RPL23A (BioGRID) [PMID 33961781]; RPL31 (BioGRID) [PMID 34079125].
YTHDC1 interacts with RPS3 (BioGRID) [PMID 33961781]; RRP1B (IntAct) [PMID 20926688]; RRP7BP (BioGRID) [PMID 34048709]; RSKR (BioGRID) [PMID 34048709]; RUNX1 (BioGRID) [PMID 34048709]; RUNX1T1 (BioGRID) [PMID 34048709]; SAMD9L (BioGRID) [PMID 34048709]; SAP18 (BioGRID) [PMID 33961781]; SATB1 (BioGRID) [PMID 34048709]; SDCBP2 (IntAct/BioGRID) [PMID 25416956, 31515488, 32296183]; SEPTIN10 (BioGRID) [PMID 21988832]; SETD5 (BioGRID) [PMID 34048709]; SH3BP5-AS1 (BioGRID) [PMID 34048709]; SLAIN2 (IntAct/BioGRID) [PMID 26496610]; SLC12A5 (IntAct/BioGRID) [PMID 30021884]; SLC12A6 (BioGRID) [PMID 34048709]; SLC25A23 (BioGRID) [PMID 34048709]; SLC25A29 (BioGRID) [PMID 34048709]; SLC26A2 (BioGRID) [PMID 34048709]; SLC35E2A (BioGRID) [PMID 34048709]; SLC35E2B (BioGRID) [PMID 34048709]; SLC38A10 (BioGRID) [PMID 34048709]; SLC45A4 (BioGRID) [PMID 34048709]; SLX4IP (BioGRID) [PMID 34048709]; SMARCAL1 (BioGRID) [PMID 34048709].
YTHDC1 interacts with SNHG7 (BioGRID) [PMID 34048709]; SNIP1 (IntAct/BioGRID) [PMID 26186194, 28514442, 30404004, 33961781]; SNRK (BioGRID) [PMID 34048709]; SNRNP40 (BioGRID) [PMID 37689310]; SNRNP70 (IntAct/BioGRID) [PMID 28514442, 29802200, 33961781]; SNRPA (BioGRID) [PMID 35271311]; SNRPB (BioGRID) [PMID 35271311]; SNRPC (BioGRID) [PMID 35271311]; SNRPF (BioGRID) [PMID 35271311]; SOX13 (BioGRID) [PMID 21988832]; SPAG9 (BioGRID) [PMID 34048709]; SPATA13 (BioGRID) [PMID 34048709]; SPI1 (IntAct/BioGRID) [PMID 30021884]; SPN (BioGRID) [PMID 34048709]; SPPL2B (BioGRID) [PMID 34048709]; SPRY2 (BioGRID) [PMID 34048709]; SRC (BioGRID/HPRD) [PMID 15175272]; SRPK1 (IntAct/BioGRID) [PMID 23602568]; SRPK2 (IntAct/BioGRID) [PMID 23602568, 32707033, 33961781]; SRSF1 (HPRD) [PMID 9473574]; SRSF11 (BioGRID) [PMID 33961781]; SRSF2 (HPRD) [PMID 9473574]; SRSF3 (BioGRID) [PMID 33961781]; SRSF4 (BioGRID) [PMID 33961781]; SRSF6 (BioGRID) [PMID 33961781].
YTHDC1 interacts with SRSF7 (BioGRID) [PMID 33961781]; SRSF9 (HPRD) [PMID 11118435]; SSBP2 (BioGRID) [PMID 34048709]; SSRP1 (BioGRID) [PMID 35271311]; ST3GAL2 (BioGRID) [PMID 34048709]; STEEP1 (BioGRID) [PMID 34048709]; STX6 (BioGRID) [PMID 34048709]; SUSD1 (BioGRID) [PMID 34048709]; SUZ12 (BioGRID) [PMID 27634302]; SYNPO2 (BioGRID) [PMID 34048709]; SYTL1 (BioGRID) [PMID 34048709]; TAF5L (BioGRID) [PMID 34048709]; TANGO2 (BioGRID) [PMID 34048709]; TAP2 (BioGRID) [PMID 34048709]; TASOR (BioGRID) [PMID 34048709]; TBRG1 (IntAct/BioGRID) [PMID 30021884]; TCF20 (BioGRID) [PMID 34048709]; TECPR2 (BioGRID) [PMID 34048709]; TFEC (BioGRID) [PMID 34048709]; TIPARP (BioGRID) [PMID 35439318]; TLR6 (BioGRID) [PMID 34048709]; TMEM120B (BioGRID) [PMID 34048709]; TMEM170A (BioGRID) [PMID 34048709]; TMPO (BioGRID) [PMID 34048709]; TNFAIP1 (BioGRID) [PMID 34048709].
YTHDC1 interacts with TNIP2 (BioGRID) [PMID 27609421]; TOP1 (BioGRID) [PMID 35271311]; TP53 (BioGRID) [PMID 32807901]; TRA2A (IntAct/BioGRID) [PMID 21988832, 26186194, 28514442, 33961781]; TRA2B (IntAct/BioGRID/HPRD) [PMID 9473574, 21988832, 32296183, 34048709]; TRAM2 (BioGRID) [PMID 34048709]; TRIM11 (BioGRID) [PMID 34767673]; TRIM67 (BioGRID) [PMID 36215168]; TTL (BioGRID) [PMID 35831314]; TTN-AS1 (BioGRID) [PMID 34048709]; TUBGCP6 (BioGRID) [PMID 34048709]; TXK (HPRD) [PMID 15175272]; TXNDC12 (IntAct/BioGRID) [PMID 30021884]; UBE2D3 (BioGRID) [PMID 34048709]; UFL1 (BioGRID) [PMID 32807901]; USP30 (BioGRID) [PMID 34048709]; UXT (IntAct/BioGRID) [PMID 30021884]; VCPIP1 (BioGRID) [PMID 34048709]; VENTX (BioGRID) [PMID 34048709]; VPS13C (BioGRID) [PMID 34048709]; VPS51 (BioGRID) [PMID 21988832]; WDR91 (BioGRID) [PMID 34048709]; YBX2 (BioGRID) [PMID 33961781]; ZBTB2 (BioGRID) [PMID 33301849]; ZBTB37 (BioGRID) [PMID 34048709].
YTHDC1 interacts with ZC3H11A (BioGRID) [PMID 33961781]; ZC3H18 (IntAct/BioGRID) [PMID 28514442, 33961781]; ZDHHC6 (BioGRID) [PMID 34048709]; ZFP57 (BioGRID) [PMID 34048709]; ZFP69 (BioGRID) [PMID 34048709]; ZFYVE19 (BioGRID) [PMID 34048709]; ZGRF1 (BioGRID) [PMID 34048709]; ZNF138 (BioGRID) [PMID 34048709]; ZNF175 (BioGRID) [PMID 34048709]; ZNF260 (BioGRID) [PMID 34048709]; ZNF275 (BioGRID) [PMID 34048709]; ZNF292 (BioGRID) [PMID 34048709]; ZNF317 (BioGRID) [PMID 34048709]; ZNF320 (BioGRID) [PMID 34048709]; ZNF324 (BioGRID) [PMID 34048709]; ZNF330 (BioGRID) [PMID 34079125]; ZNF346 (BioGRID) [PMID 33961781]; ZNF516 (BioGRID) [PMID 34048709]; ZNF526 (BioGRID) [PMID 34048709]; ZNF587 (BioGRID) [PMID 34048709]; ZNF589 (BioGRID) [PMID 34048709]; ZNF592 (BioGRID) [PMID 34048709]; ZNF618 (BioGRID) [PMID 34048709]; ZNF644 (BioGRID) [PMID 34048709]; ZNF688 (BioGRID) [PMID 34048709].
YTHDC1 interacts with ZNF77 (BioGRID) [PMID 34048709]; ZNF785 (BioGRID) [PMID 34048709]; ZNF792 (BioGRID) [PMID 34048709]; ZNF846 (BioGRID) [PMID 34048709]; ZNF862 (BioGRID) [PMID 34048709]; ZRANB1 (BioGRID) [PMID 35944360]; ZSWIM7 (BioGRID) [PMID 34048709]; ZXDC (BioGRID) [PMID 34048709].